low-density lipoprotein particle mediated signaling
Homo sapiens, Gene Ontology annotations

The series of molecular signals mediated by the detection of low-density lipoprotein particle.

Identifier: GO:0055096
Synonyms: low-density lipoprotein mediated signalling; low-density lipoprotein particle mediated signal transduction; low-density lipoprotein particle-mediated signaling
Parent terms: is a lipoprotein particle mediated signaling; part of cellular response to low-density lipoprotein particle stimulus
Aspect: biological process
Evidence codes: IDA direct assay; IEA electronic annotation; IMP mutant phenotype

Genes annotated directly (4):
- LPL (lipoprotein lipase): involved in, IMP PMID:25149060
- APP (amyloid beta precursor protein): involved in, IDA (occurs in brain endothelium) PMID:26005850
- CDH13 (cadherin 13): involved in, IDA PMID:16013438
- CD36 (CD36 molecule (CD36 blood group)): involved in, IEA

Complexes and other annotated entities (1):
- LDLR-PCSK9 complex: involved in, IDA PMID:22081141
